Organism: Homo sapiens
Source: miEAA, NPInter precursor

microRNAs (2):
hsa-mir-411, hsa-mir-206

microRNA set: SLC51A
